Organism: Homo sapiens
Source: Enrichr library MAGMA Drugs and Diseases
Set type: genes mapped to variants associated with a trait
Resource: https://github.com/nybell/drugsets/tree/main/DATA/GENESETS

Genes (9):
AVPR1A AVPR1B AVPR2 BAX GCG MAPK8 NR5A1 OXT OXTR

Gene set: Oxytocin
